Set: PMC4302352-164087.f1.xlsx-Up-regulated genes-GENE Symbol
Species: Homo sapiens
Database: Enrichr library Rummagene signatures
Study: PMC4302352
Set type: gene sets mined from supplementary tables of open-access papers
Resource: https://rummagene.com/

Labelled up (1609):
AANAT, ABCC6, ABCG4, ABCG8, ABHD16A, ABLIM3, ABRA, ABRAXAS1, ABT1, ABTB3, ACER1, ACMSD, ACOT1, ACOT2, ACRBP, ACSM5, ACTL9, ACTR5, ACTRT1, ACY3, ADAD1, ADAM21, ADAM30, ADAM32, ADAMTS14,
ADAMTS16, ADAMTS20, ADAMTS4, ADAMTS8, ADAMTSL1, ADCY1, ADGRB2, ADGRF4, ADGRG3, ADGRG4, ADGRG5, ADGRG7, ADORA3, ADRA2A, ADRA2B, AFAP1L1, AGBL1, AGBL4, AGK, AGXT2, AHSP, AJAP1, AK8, AKAP6, AKNA,
ALAD, ALOX12, AMER3, AMHR2, ANGPT2, ANKDD1A, ANKLE1, ANKRD13B, ANKRD22, ANKRD40, ANKRD45, ANKRD50, ANKRD6, ANKS4B, ANLN, ANO2, AOAH, APH1A, APLF, APLNR, APOA5, APOBEC3B, APOBEC3D, APOBEC3F, APOBEC3G,
APOBEC3H, APOBEC4, AQP11, ARFRP1, ARHGAP20, ARHGAP24, ARHGAP30, ARHGAP31, ARHGAP32, ARHGEF11, ARL9, ARMC2, ASAH2, ASAP1, ASB11, ASB12, ASB17, ASB5, ASPM, ASTN2, ASZ1, ATAD2, ATAT1, ATG10, ATL1,
ATL2, ATOH7, ATP1A3, ATP2A2, ATP2B2, ATP5F1B, ATP5MJ, ATP5PB, ATP6V0D2, ATP6V0E1, AVL9, B3GALT2, B4GALNT1, BAG1, BAG6, BBS12, BCO1, BEND6, BEX1, BEX2, BIN2, BMAL2, BPIFA3, BPIFB2, BPIFB6,
BRD10, BRD3OS, BRINP3, BRIP1, BTBD8, BTD, BTLA, BTNL9, BUB1, BUB1B, C1QL1, C1QL2, C1QTNF7, CA10, CA5B, CABCOCO1, CABP1, CABP4, CABS1, CACNA2D4, CACNG2, CACNG7, CACNG8, CALHM1, CALHM2,
CAMK1G, CAMK2N1, CAMKV, CAPN8, CAPRIN1, CAPZA3, CARD11, CARF, CARNMT1, CASK, CASP14, CASQ1, CASS4, CATSPERB, CATSPERE, CBLC, CBLN4, CBY2, CCDC116, CCDC121, CCDC138, CCDC157, CCDC169-SOHLH2, CCDC18, CCDC180,
CCDC185, CCDC190, CCDC198, CCDC63, CCDC71, CCDC83, CCDC89, CCHCR1, CCNB1, CCSER1, CD200R1, CD200R1L, CD300LF, CD300LG, CD99L2, CDC50A, CDCA4, CDCA5, CDCA8, CDH10, CDH23, CDH8, CDH9, CDHR1, CDHR2,
CDK15, CDK18, CDK19, CDK9, CDNF, CDRT4, CDX4, CDYL2, CEACAM21, CEACAM3, CEACAM4, CELA1, CELF5, CENPF, CENPH, CENPK, CENPQ, CENPU, CENPW, CEP152, CEP192, CEP85, CERS6, CFAP100, CFAP43,
CFAP68, CHCT1, CHRDL2, CHRM1, CHRNA5, CHRNB2, CHRNG, CHST4, CIART, CILP2, CIP2A, CKMT1A, CKMT1B, CLCN5, CLCNKA, CLCNKB, CLDN15, CLDN19, CLDN2, CLDN20, CLEC12B, CLEC2L, CLEC3A, CLEC4D, CLEC4F,
CLEC4G, CLN6, CLSPN, CLSTN2, CLTRN, CMTM2, CNBD1, CNGA1, CNIH3, CNOT2, CNOT6L, CNPY1, CNTD1, CNTN6, CNTNAP5, COBLL1, COG6, COL14A1, COL23A1, COL2A1, COL5A3, COL6A5, COPS6, COX4I1, COX4I2,
COX5A, COX6B2, COX7B, COX7B2, COXFA4L2, CPA4, CPA5, CPA6, CPLANE2, CPXCR1, CRABP1, CRACD, CRACR2A, CRIP3, CRYBA1, CRYGC, CRYGD, CSGALNACT2, CSMD1, CSPG5, CST9, CST9L, CST9LP1, CTC1, CTDP1,
CTLA4, CTNNA3, CTSL, CTSV, CTTNBP2NL, CTU1, CUL3, CXCR2, CYB5D2, CYGB, CYP11A1, CYP2C18, CYP2S1, CYP8B1, CYSLTR1, CYSLTR2, DAB1, DAG1, DAPL1, DAPP1, DBNDD1, DCAF4, DCAF4L1, DCAF4L2, DCDC2,
DCHS2, DCLRE1B, DCX, DDIAS, DDX31, DDX46, DEFB118, DEFB123, DEFB125, DEFB129, DEPDC1, DEPDC1B, DGAT2, DHRS4, DHRS4L1, DHRS4L2, DHRS9, DIAPH3, DIPK2B, DIRAS2, DLGAP1, DLGAP5, DLL4, DLX3, DNAAF3,
DNAH10, DNAH12, DNAH9, DNAI4, DNAJB7, DNAJB8, DNAJC5B, DNAJC5G, DNHD1, DNTT, DOCK8, DOK6, DOLK, DOP1A, DPF3, DPP9, DPPA3, DPYSL5, DRAXIN, DRC1, DSCC1, DSG4, DSTN, DTL, DTWD2,
DTX3, DUS2, DUSP10, DYNC1H1, DYNLL1, DYNLT5, DZIP1L, E2F7, EBF2, EDDM3A, EDDM3B, EEF2, EFCAB11, EFCAB5, EFHB, EGLN3, EHHADH, EIF1, EIF2AK2, ELFN2, ELK1, ELOVL2, ELOVL3, EMC1, EMSY,
ENAM, ENPP3, ENTHD1, EOMES, EPG5, EPHA6, EPHA7, EPHB1, EPHB6, EPN3, EPS15L1, ERCC8, ERICH5, ERICH6, ERICH6B, ERLEC1, ERVFRD-1, ETNK2, EXOSC5, FAAP24, FAIM2, FAM135A, FAM170A, FAM171A1, FAM171A2,
FAM180A, FAM181B, FAM184B, FAM193B, FAM3D, FAM43B, FAM47A, FAM47B, FAM47C, FAM47DP, FANCB, FANCD2, FANCM, FAR2, FARP2, FASTKD4, FATE1, FBXL13, FBXL17, FBXL20, FBXO36, FCAMR, FCRL1, FCRL2, FCRL3,
FCRL5, FDXACB1, FEM1A, FEV, FGD2, FGD4, FGF19, FGF20, FHL5, FIBCD1, FILIP1L, FITM1, FLACC1, FLOT2, FMNL3, FNDC3A, FNDC8, FOXA3, FOXN4, FOXO6, FOXR2, FRMD7, FRMPD1, FRRS1L, FSCB,
FUBP1, G6PC2, GABBR2, GABRQ, GADL1, GAL3ST1, GAL3ST3, GALM, GALNT12, GALNT13, GALP, GAMT, GAPT, GARIN2, GATA3, GCNT1, GCNT3, GCSAM, GDPD4, GEN1, GFI1B, GFRA2, GGH, GIMAP1, GINS2,
GINS4, GIPC2, GJA3, GJC1, GJC3, GLI1, GLIPR1L1, GLRA2, GLRA3, GML, GNB3, GNGT2, GOT1L1, GP6, GPR101, GPR137C, GPR15LG, GPR174, GPR21, GPR22, GPR34, GPR55, GPR6, GPR63, GPR75,
GPR82, GPR85, GRHL3, GRIA3, GRIA4, GRID2, GRIK1, GRIK4, GRIN2A, GRM1, GRM8, GRTP1, GSDMA, GSDMC, GSG1L, GSK3B, GSTA1, GSTA2, GSTA3, GSTA5, GTPBP2, GTPBP6, GTSF1, GTSF1L, H2AC18,
H2AC19, H2AC4, H2AC8, H3-3A, H3-5, HACD4, HAND1, HAPLN3, HAPLN4, HAS1, HAS3, HASPIN, HCN3, HDC, HDX, HEATR1, HEATR9, HEMGN, HERC6, HHIP, HIGD1B, HIPK4, HJURP, HMGA2, HMGB4,
HORMAD2, HOXA13, HOXB8, HOXC12, HOXC9, HPCAL4, HPGDS, HRH3, HRH4, HROB, HS3ST5, HSBP1, HSD17B14, HSF2, HTATSF1, HTR1A, HTRA3, HUNK, HYCC1, HYLS1, IDH1, IDO2, IFITM10, IFNE, IFNK,
IGIP, IGSF11, IGSF21, IGSF5, IGSF8, IHO1, IL17RD, IL1RAPL2, IL20, IL20RB, IL31RA, IL34, IL36A, IL36B, IL36G, IMPDH1, IMPDH2, IMPG2, INCENP, ING5, INHA, INPP5J, INSM2, IP6K3, IPCEF1,
IQCC, IQCF1, IQCH, IQGAP2, IRAK2, IRX5, ITGA4, ITIH5, ITM2B, ITPR2, ITPRID1, IZUMO1, IZUMO1R, JAKMIP2, JMJD8, JPH1, JTB, KANSL2, KANSL3, KASH5, KATNB1, KBTBD4, KCNA10, KCNA3, KCNA5,
KCNA7, KCNH7, KCNIP1, KCNK18, KCNK3, KCNK9, KCNQ5, KCNRG, KCP, KCTD14, KCTD16, KDM4D, KDM4E, KDM4F, KERA, KIAA0040, KIAA0408, KIAA1328, KIF11, KIF12, KIF15, KIF18A, KIF20B, KIF21B, KIF2B,
KIF4A, KIF4B, KIRREL2, KL, KLB, KLF17, KLF8, KLHDC8B, KLHDC9, KLHL10, KLHL14, KLHL17, KLHL30, KLHL31, KLHL32, KLHL41, KLHL6, KMT5C, KNTC1, KRT25, KRT27, KRT28, KRT74, KRT78, KRT79,
KRT82, KRTAP11-1, KRTAP13-1, KRTAP13-2, KRTAP13-4, KRTAP17-1, KRTAP3-3, KRTAP4-1, KRTAP4-11, KRTAP7-1, KRTAP9-2, KRTAP9-3, KRTAP9-4, KRTAP9-6, KRTAP9-7, KRTAP9-8, KRTAP9-9, L2HGDH, LAMP5, LANCL3, LAPTM4A, LATS1, LAX1, LCE1B, LCE1C,
LCE1E, LCN15, LCTL, LDAF1, LEMD1, LENG1, LGALS12, LGALS2, LHFPL5, LIG3, LILRA1, LILRA2, LILRA3, LILRA4, LILRA6, LILRB1, LILRB2, LILRB5, LINGO1, LINGO4, LIPH, LIPI, LMNTD1, LOXL3, LPAR5,
LPCAT2, LRFN1, LRFN5, LRG1, LRGUK, LRPAP1, LRRC18, LRRC25, LRRC28, LRRC3B, LRRC7, LRRC71, LRRTM1, LRRTM2, LY6G6F, LY6K, LYPD2, LYPD4, LYPD6, LYPD6B, LYZL4, M1AP, MAB21L2, MAB21L3, MAD2L1,
MAEL, MAGEB18, MAGEE2, MAGI1, MALRD1, MAMDC2, MANEAL, MAP3K20, MAPK15, MARS2, MARVELD3, MB21D2, MBD2, MBD3L1, MBD5, MC3R, MC4R, MCEMP1, MCF2, MCM2, MCOLN2, MCU, MDGA2, MEAF6, MED10,
MED22, MFAP3, MFSD8, MGARP, MGAT3, MICAL2, MIF4GD, MIGA2, MINDY4, MKS1, MLLT10, MLLT3, MLST8, MMP15, MMP16, MMP21, MND1, MOB3A, MOB3C, MOCS3, MORC1, MORN1, MORN3, MOV10L1, MPL,
MPP2, MPP4, MRAP2, MRGPRX2, MRGPRX3, MRGPRX4, MROH7, MRPL51, MS4A14, MS4A6A, MS4A6E, MS4A8, MSS51, MSTN, MT-CYB, MTARC2, MTBP, MTCL2, MTFR2, MTMR14, MTMR7, MUCL3, MUSK, MYLK4, MYO18A,
MYO18B, MYO1H, MYO3B, MYOCD, MYOM3, MYPN, NAA60, NAALADL1, NADK2, NALCN, NALF2, NATD1, NAV1, NAXE, NCAM1, NCAN, NCAPG, NCKAP5, NCS1, NDE1, NDST1, NDST4, NDUFA1, NDUFA10, NDUFA12,
NDUFB4, NDUFC2, NDUFC2-KCTD14, NECAB1, NECTIN3, NEIL3, NEK8, NEK9, NETO1, NFAM1, NFKBIL1, NFYC, NHEJ1, NIBAN3, NKAIN3, NKAPL, NKX6-2, NKX6-3, NLRP10, NLRP4, NLRP6, NLRP9, NME9, NMUR2, NODAL,
NOX4, NOXRED1, NPAT, NPL, NR1H2, NR5A1, NREP, NRG1, NRIP2, NRIP3, NRROS, NT5C1A, NTM, NUBP2, NUF2, NUP210L, NUSAP1, NXNL2, NYNRIN, ODAD1, OIP5, OIT3, OLIG1, OLIG3, OMG,
OOSP2, OPALIN, OR10A4, OR10J5, OR1C1, OR1D2, OR1D4, OR1D5, OR1Q1, OR2B2, OR2C1, OR2V2, OR3A1, OR3A3, OR4A15, OR4X2, OR51B2, OR51D1, OR51E1, OR52B2, OR52D1, OR56B1, OR5P2, OR6N1, OR7G3,
OR8D2, OR8G1, ORMDL1, ORMDL3, OSBPL6, OSBPL7, OSR1, OTOP1, OTUB2, OTUD7A, OTX1, P2RY12, P2RY13, P2RY4, PABIR2, PABPC4L, PACRGL, PANX3, PAQR4, PAQR7, PAQR8, PARP1, PARVG, PASD1, PATE1,
PATE2, PBK, PCDH18, PCDHA6, PCDHA8, PCDHAC1, PCDHAC2, PCDHB10, PCDHB2, PCDHB3, PCDHB9, PCDHGA1, PCDHGA5, PCDHGC3, PCDHGC5, PCED1B, PCNX3, PCSK1N, PCSK9, PCYT1B, PDE6H, PDE7B, PDILT, PDZD9, PDZRN4,
PEBP1, PEG10, PGAM5, PGBD1, PGBD2, PGLYRP3, PGLYRP4, PHF12, PHOSPHO1, PIF1, PIGB, PIK3C2G, PIK3CB, PIK3R3, PIMREG, PIP5K1A, PIP5KL1, PIPOX, PKN3, PLA2G12B, PLA2G1B, PLA2G4C, PLAC9, PLB1, PLCD3,
PLCZ1, PLD2, PLD3, PLD4, PLEKHA5, PLEKHA7, PLEKHA8, PLEKHA8P1, PLK4, PLPPR3, PLXDC1, PNMA8B, PNPLA5, POC1A, POC5, PODN, PODXL2, POFUT3, POLE, POLE2, POLR2D, POLR3C, POM121L12, POMGNT2, POMK,
POPDC2, PPARGC1B, PPBP, PPCDC, PPP1R14D, PPP1R21, PPP1R36, PPP2R5E, PPP4R4, PRC1, PRCD, PRDM7, PRDM9, PRICKLE2, PRIM2, PRKAG3, PRKCG, PRMT8, PROM2, PRPF40B, PRSS55, PRSS58, PRTG, PRUNE1, PSD,
PSD2, PSMA8, PSMB2, PSMB6, PSMG4, PTGDR2, PTGFRN, PTPN5, PTPRF, PXK, QRICH2, RAB2A, RAB3A, RACGAP1, RAD18, RAD9B, RASEF, RASGEF1C, RBL1, RBM45, RBM48, RBSN, RD3, REG3G, REG4,
REM1, RERG, RERGL, REXO1, RFC3, RFTN2, RFX6, RGS18, RGS7BP, RHBDD2, RHBDL2, RHBG, RHEBL1, RHOT1, RHOXF1, RIBC1, RIMKLB, RIPK3, RIPPLY1, RLN3, RMDN2, RND2, RNF121, RNF125, RNF133,
RNF152, RNF157, RNF166, RNF32, RNGTT, ROMO1, ROR2, RP1, RP1L1, RPE65, RPL11, RPL18, RPS6KL1, RRM2, RSRC1, RTL3, RTL9, RTP1, RUFY2, RUMY1, RUMY2, RUMY3, RUMY4, RUNX3, RXFP1,
RXFP2, S100Z, S1PR3, SAA1, SAA2, SACK1A, SACK1D, SAMD10, SAR1B, SARAF, SASS6, SAXO1, SAXO2, SBF2, SBK1, SCD, SCG5, SCIMP, SCN1A, SCN2B, SCUBE1, SDR9C7, SEC11C, SEC14L4, SEMA6A,
SEMA6D, SENP6, SEPSECS, SERINC2, SERPINA10, SERPINA12, SERPINB11, SERPINB12, SERPINI1, SEZ6L, SFRP5, SFTA2, SGCZ, SGO1, SGTB, SH2D1B, SH2D4B, SH3TC2, SHC2, SHCBP1, SHOC1, SIAH3, SIGLEC1, SIGLEC10, SIGLEC11,
SIGLEC14, SIGLEC16, SIGLEC24P, SIGLEC5, SIGLECL1, SIMC1, SIN3A, SIRPD, SIRT5, SIX2, SKA3, SKIC8, SKIDA1, SKP2, SLC12A1, SLC12A5, SLC12A8, SLC13A4, SLC16A14, SLC17A8, SLC19A3, SLC22A16, SLC22A4, SLC23A2, SLC23A3,
SLC25A2, SLC25A41, SLC25A48, SLC25A53, SLC26A9, SLC27A4, SLC29A3, SLC30A10, SLC30A6, SLC30A8, SLC35D3, SLC35F1, SLC35F4, SLC35F5, SLC38A4, SLC39A5, SLC3A1, SLC46A2, SLC47A1, SLC47A2, SLC4A9, SLC52A3, SLC5A10, SLC5A8, SLC66A1,
SLC7A13, SLC8A1, SLC8A3, SLC9A2, SLC9A9, SLC9B1, SLCO4C1, SLCO6A1, SLFN11, SLFN12, SLFN12L, SLFN13, SLITRK2, SLITRK4, SLX9, SMC1B, SMCO2, SMCR8, SMIM10L1, SMOC1, SMYD1, SNCB, SNRNP70, SNTN, SNX12,
SNX20, SNX32, SNX33, SOD1, SOHLH2, SORCS2, SP6, SP7, SPACA4, SPACA7, SPATA16, SPATA19, SPATA3, SPATA46, SPATA9, SPC24, SPCS1, SPDL1, SPDYA, SPDYE4, SPHKAP, SPIC, SPINK6, SPINT2, SPOCK3,
SPRR4, SPTSSB, SPX, SPZ1, SRARP, SREBF1, SRR, SRRM2, SRSF11, SRSF3, SRSF5, SSBP2, SSR4, ST6GAL2, ST6GALNAC1, ST8SIA1, ST8SIA5, STAC, STAP1, STARD9, STBD1, STIM1, STK32A, STK32B, STMN4,
STOML3, STON2, STPG4, STRIP2, STX3, SUCNR1, SUFU, SUGCT, SULT1C3, SULT1C4, SULT4A1, SUN3, SURF1, SUV39H1, SUV39H2, SYCE3, SYNE3, SYNGAP1, SYT12, SYT5, SYT9, TAAR1, TAAR6, TAAR8, TAAR9,
TAC4, TADA2A, TAF8, TAFA4, TAPT1, TAS2R10, TAS2R19, TAS2R20, TAS2R30, TAS2R31, TAS2R33, TAS2R36, TAS2R39, TAS2R41, TAS2R43, TAS2R45, TAS2R46, TAS2R50, TBCD, TBL1XR1, TBX21, TCF19, TCN2, TCP1, TCTN2,
TDRP, TEAD2, TECTA, TEDDM1, TENT5A, TENT5D, TESK2, TESMIN, TET1, TEX19, TEX47, TEX55, TFAP2E, TGM7, THEM6, THRSP, TIFA, TIGD4, TIGIT, TIMD4, TINAG, TLE4, TLR3, TM6SF1, TM7SF2,
TMC8, TMCO5A, TMED6, TMEFF2, TMEM106A, TMEM108, TMEM169, TMEM174, TMEM207, TMEM213, TMEM217, TMEM217B, TMEM25, TMEM252, TMEM37, TMEM40, TMEM59, TMEM59L, TMEM64, TMEM71, TMEM72, TMEM74, TMEM74B, TMEM86A, TMOD4,
TMPRSS11B, TMPRSS12, TMPRSS13, TMSB15A, TMX4, TNFRSF10A, TNFRSF10B, TNFRSF10C, TNFRSF10D, TNFRSF11B, TNFSF11, TONSL, TOP2A, TP73, TPD52L3, TPH2, TREM2, TREML4, TRERF1, TRIM40, TRIM43, TRIM43B, TRIM49, TRIM49B, TRIM49C,
TRIM49D1, TRIM49D2, TRIM50, TRIM51, TRIM51G, TRIM63, TRIM64, TRIM64B, TRIM64C, TRIM65, TRIM67, TRIM77, TRIML2, TRMT44, TRMT9B, TRPC7, TRPV5, TSGA10, TSGA13, TSPAN15, TSPEAR, TSPYL1, TSPYL6, TSSK1A, TSSK1B,
TSSK4, TTBK2, TTC16, TTC33, TTI2, TTK, TTLL10, TTLL11, TTLL6, TTLL9, TUBB1, TUBE1, TUBGCP3, TVP23A, TXNDC8, UBB, UBE2T, UBQLN3, UCKL1, UCN3, UGT3A1, UGT3A2, ULBP1, ULBP2, ULBP3,
UNC13C, UNC13D, UNC5CL, UPB1, UPP2, UQCR10, UROC1, USH1G, USP26, USP38, USP44, USP49, UTP25, VANGL2, VEGFC, VIPAS39, VKORC1L1, VMA12, VN1R17P, VN1R2, VN1R3, VN1R5, VPS37A, VSTM2A, VTI1A,
VXN, WBP2NL, WDFY2, WDR25, WDR33, WDR49, WDR76, WDR88, WFDC12, WFDC9, WNT7B, WNT9B, WWOX, XIRP1, XRCC4, XYLT1, YIPF7, ZAR1, ZBTB12, ZBTB22, ZBTB39, ZBTB7C, ZCCHC12, ZCCHC13, ZCCHC18,
ZCCHC4, ZEB1, ZFP42, ZFPM2, ZIC4, ZIK1, ZKSCAN3, ZKSCAN4, ZKSCAN8, ZNF117, ZNF121, ZNF136, ZNF174, ZNF221, ZNF284, ZNF287, ZNF324, ZNF324B, ZNF333, ZNF354C, ZNF367, ZNF385B, ZNF395, ZNF408, ZNF467,
ZNF474, ZNF486, ZNF490, ZNF506, ZNF557, ZNF558, ZNF582, ZNF595, ZNF597, ZNF679, ZNF703, ZNF708, ZNF716, ZNF718, ZNF722, ZNF726, ZNF728, ZNF732, ZNF735, ZNF804A, ZNF804B, ZNF853, ZNF865, ZNF880, ZNF90,
ZPLD1, ZRANB3, ZSCAN2, ZSCAN22, ZSCAN25, ZSCAN4, ZSWIM2, ZSWIM3, ZWINT
